Organism: Homo sapiens
Source: ChEA3 tissue library, brain
Content: genes co-expressed with the factor in samples of this tissue

Co-expressed genes (300):
DMXL1, INTS6, ZNF563, ZNF626, KIAA0408, AL138706.1, LTN1, RP4-687K1.2, STX8P1, RP11-124L9.2, DOCK11, ZBTB10, MTCO1P56, EIF4BP4, MTND4LP19, AC016561.1, COX6CP8, MTATP6P25, ARX, ZNF460, MCF2, NXPH1, UGGT2, GS1-304P7.1, KCNA10,
RP11-136F16.2, HTRA4, SOS2, RBM17P3, N4BP2L2, CLN5, MRGPRD, PPIP5K2, TIGD1, AC024162.2, PUS7L, CYSLTR2, TMEM182, NLGN4Y, AC016582.2, TRAPPC3L, OR13C1P, BMS1P2, CHD9, PCMTD1, AMZ2P1, CTD-2554C21.2, PCDHA4, CEP192, TAOK1,
ZNF140, FAM171B, ZNF623, RAPGEF6, ERVW-1, SRIP3, ANKRD36BP2, DRP2, ACVR2A, ARHGAP15, RALGAPA1P1, MAB21L3, RBM17P2, AL023806.1, RP11-507D14.4, ASB3, ZNF33B, SNTG1, EFCAB6, NDUFB10P2, SP4, RP11-484L7.2, RP11-3K24.1, TET2, CEP350,
SMC2, DDX10P1, KLHL24, TRIM22, CENPF, KCNE4, ATP10B, MRPS35P3, VN1R81P, AF131215.1, BIRC6, CEP170, GLCE, IL1RAPL2, SLC35F5, PSMD6, NXNL2, MEIS3P2, RP13-395E19.4, MGAT4C, MOB1B, PDE4D, EVI5, WNK3, ZNF519,
CCDC73, SOX6, TULP4, HACE1, PXYLP1, PHIP, SMG1P1, KLRD1, FABP2, PHC3, AKAP9, PLCG2, PPP6R3, RP11-307A17.2, LRRC10, FMO5, SPMAP1, CYP4A22, LLNLF-191C12.1, ZNF117, NPY6RP, ZNF566, SACS, ACSM2A, C2orf80,
CCSAP, SFT2D2, ENTPD1, ACOX1, MIB1, PGAP1, RP11-226E21.4, TRIM60P18, TPH2, GALR1, ASPM, DELEC1, GALNT14, UBE3A, FSIP2, FZD3, NBAS, EXOC6B, GADL1, FBXO15, EIF4E, SOX11, REXO1L1P, DNAH6, ZNF518B,
ZNF615, TOGARAM2, RIN2, PPP4R3A, CYB5R4, NBEAL1, ATM, KLHL13, NBEA, ANKRD18EP, KATNAL1, VPS13B, ZNF852, ZMYM2, MMS22L, CCDC82, CAPS2, ZMYND19P1, CFAP69, OLA1P3, RP3-520B18.1, ANKRD36C, RP11-646I6.3, CENPE, ZC3H11D,
MBD5, CYSLTR1, ORC4, UTY, MEIOB, MAGEB2, ALPK1, ZNF333, FAT3, CCDC14, THUMPD1, ZNF292, TMEM212, RPL30P2, CCDC125, BRINP3, HELB, C8orf44-SGK3, SESN3, SLC22A7, CPLANE1, PTEN, KYNU, TECRL, FCRL5,
MICE, ANKRD13C, SSBP2, MYLK3, RP11-259P15.4, MEGF10, NPAS3, SMG1P3, TBCK, FBXO38, DNAJC10, ZBTB20, CFL1P1, RLIM, MED12L, NHSL1, PSMC6, AFG2A, LINC02898, AGO3, FRYL, HTN1, SCN3A, AC008072.1, VMP1,
NCOA1, LRRC37A14P, BAZ2B, RP11-568K15.1, TMEM45A, CFAP54, CREB1, SFMBT1, ZNF248, RDH16, ZFPM2, SLC23A1, FRK, ZNF638, FAM241A, DCUN1D4, PROX2, RP11-382J24.2, LIFR, FNIP1, KPNA5, NEIL3, XAF1, RP3-455H14.1, LRRC40,
USP9X, INTU, RP11-749H20.3, RFX3, EFHC1, METTL21EP, HAPSTR1, RABGAP1L, OR1J1, FRMD4B, ALMS1, TDRD1, SESTD1, ZDHHC21, XKR6, BICD1, GTF2IP7, WDPCP, UBR5, FAM117B, OSBPL8, PDE6C, AP002962.1, ZNF451, STAG3L3,
MAGI2, TBC1D8B, SETBP1, BMS1P1, NPHP3, FBXL20, DHX40, ADGRD2, SLC38A6, ALG10B, FBXL4, TMEM65, POFUT4, SHC4, PARD3, ZC3H12C, LRP12, RP11-144C15.2, SLC7A9, PYGO1, ABO, SMG1P4, MORC4, SRD5A1, C5orf22

Transcription factor: ZNF772 (zinc finger protein 772)
